# Stem cells, Periosteum

Organism: Deer
Source: singleCellBase
Tissue: Periosteum

Markers, PMID 30673893 (10):
CD105, CD29, CD44, CD49, CD73, CD90, FN1, NPM1, PDGFRA, VIM

Markers, PMID 30673893 (4):
CD9, MYC, SMAD2, TBX3

Subtypes: Mesenchymal stem cells; Embryonic stem cells
Papers: Single-cell transcriptome provides novel insights into antler stem cells, a cell type capable of mammalian organ regeneration
